Organism: Aspergillus nidulans FGSC A4
Source: Gene Ontology annotations
Aspect: molecular function
Evidence codes: IBA biological aspect of ancestor; IEA electronic annotation

Genes annotated directly (7):
- ANIA_03223 (6-phosphofructo-1-kinase): contributes to, IEA
- ANIA_00252 (F1F0 ATP synthase subunit gamma): contributes to, IEA
- ANIA_00110 (H(+)-transporting V1 sector ATPase subunit D): contributes to, IBA; IEA | enables, IEA
- ANIA_03168 (H(+)-transporting V0 sector ATPase subunit d): contributes to, IBA; IEA | enables, IEA
- ANIA_05083 (V-type ATPase subunit a family protein): contributes to, IBA | enables, IEA
- ANIA_05606 (H(+)-transporting V0 sector ATPase subunit a): contributes to, IBA | enables, IEA
- ANIA_01195 (H(+)-transporting V1 sector ATPase subunit C): enables, IBA; IEA

Genes annotated directly: enables, IEA (11):
ANIA_06127, ANIA_01211, ANIA_08021, ANIA_08022, ANIA_05880, ANIA_10305, ANIA_04718, ANIA_03088, ANIA_06232, ANIA_09107, ANIA_07603

GO term: proton-transporting ATPase activity, rotational mechanism
Enables the transfer of protons from one side of a membrane to the other by a rotational mechanism according to the reaction: ATP + H2O + 4 H+(in) => ADP + phosphate + 5 H+(out).
Identifier: GO:0046961
Synonyms: hydrogen ion transporting ATPase activity, rotational mechanism
Parent terms: is a proton transmembrane transporter activity; is a ATPase-coupled monoatomic cation transmembrane transporter activity; is a ATPase activity, coupled to transmembrane movement of ions, rotational mechanism
